Organism: Homo sapiens
Source: Harmonizome dataset DisGeNET Gene-Disease Associations
Set type: disease
Association: gene-disease associations curated from genetic association studies
Measurement: genetic association by data aggregation from genome-wide association and other genetic association studies

Genes (127):
- MMP13 (matrix metallopeptidase 13)
- HLA-DQB1 (major histocompatibility complex, class II, DQ beta 1)
- GSTK1 (glutathione S-transferase kappa 1)
- DHDDS (dehydrodolichyl diphosphate synthase subunit)
- TSPAN4 (tetraspanin 4)
- MT-CO2 (mitochondrially encoded cytochrome c oxidase II)
- ADH7 (alcohol dehydrogenase 7 (class IV), mu or sigma polypeptide)
- PABPC1 (poly(A) binding protein cytoplasmic 1)
- TAP1 (transporter 1, ATP binding cassette subfamily B member)
- CD274 (CD274 molecule)
- ITCH (itchy E3 ubiquitin protein ligase)
- TUSC3 (tumor suppressor candidate 3)
- PLEKHA2 (pleckstrin homology domain containing A2)
- WIF1 (Wnt inhibitory factor 1)
- SOX4 (SRY-box transcription factor 4)
- NUMB (NUMB endocytic adaptor protein)
- MACC1 (MET transcriptional regulator MACC1)
- TP73 (tumor protein p73)
- ADH1B (alcohol dehydrogenase 1B (class I), beta polypeptide)
- PIK3CB (phosphatidylinositol-4,5-bisphosphate 3-kinase catalytic subunit beta)
- IGF1 (insulin like growth factor 1)
- ADAMTS9 (ADAM metallopeptidase with thrombospondin type 1 motif 9)
- SLC7A5 (solute carrier family 7 member 5)
- ERBB2 (erb-b2 receptor tyrosine kinase 2)
- ELAVL2 (ELAV like RNA binding protein 2)
- PTGES2 (prostaglandin E synthase 2)
- FN1 (fibronectin 1)
- HAVCR2 (hepatitis A virus cellular receptor 2)
- CD163 (CD163 molecule)
- MSI1 (musashi RNA binding protein 1)
- NCOA3 (nuclear receptor coactivator 3)
- FGFR1 (fibroblast growth factor receptor 1)
- ADAM12 (ADAM metallopeptidase domain 12)
- AURKA (aurora kinase A)
- NOTCH2 (notch receptor 2)
- ACSS2 (acyl-CoA synthetase short chain family member 2)
- EIF4E (eukaryotic translation initiation factor 4E)
- STAT1 (signal transducer and activator of transcription 1)
- PTK7 (protein tyrosine kinase 7 (inactive))
- MMP23B (matrix metallopeptidase 23B)
- TERT (telomerase reverse transcriptase)
- GSTA1 (glutathione S-transferase alpha 1)
- XRCC5 (X-ray repair cross complementing 5)
- STC1 (stanniocalcin 1)
- UBE2C (ubiquitin conjugating enzyme E2 C)
- PRKCI (protein kinase C iota)
- VEGFC (vascular endothelial growth factor C)
- CCDC54 (coiled-coil domain containing 54)
- ERCC3 (ERCC excision repair 3, TFIIH core complex helicase subunit)
- CHPT1 (choline phosphotransferase 1)
- RASSF1 (Ras association domain family member 1)
- NQO1 (NAD(P)H quinone dehydrogenase 1)
- VEGFA (vascular endothelial growth factor A)
- FOXM1 (forkhead box M1)
- MMP21 (matrix metallopeptidase 21)
- EGFR (epidermal growth factor receptor)
- F2RL3 (F2R like thrombin or trypsin receptor 3)
- MKI67 (marker of proliferation Ki-67)
- CASP8 (caspase 8)
- SOX15 (SRY-box transcription factor 15)
- COX8A (cytochrome c oxidase subunit 8A)
- XRCC4 (X-ray repair cross complementing 4)
- CLPTM1L (CLPTM1 like)
- PRKDC (protein kinase, DNA-activated, catalytic subunit)
- SOX3 (SRY-box transcription factor 3)
- GPRC5A (G protein-coupled receptor class C group 5 member A)
- ALB (albumin)
- TFCP2 (transcription factor CP2)
- ABRAXAS2 (abraxas 2, BRISC complex subunit)
- KHDRBS1 (KH RNA binding domain containing, signal transduction associated 1)
- SPA17 (sperm autoantigenic protein 17)
- COMMD3-BMI1 (COMMD3-BMI1 readthrough)
- MAP1LC3A (microtubule associated protein 1 light chain 3 alpha)
- TNFRSF1B (TNF receptor superfamily member 1B)
- XRCC6 (X-ray repair cross complementing 6)
- IGF1R (insulin like growth factor 1 receptor)
- MDM2 (MDM2 proto-oncogene)
- SHMT1 (serine hydroxymethyltransferase 1)
- FOXO1 (forkhead box O1)
- SRPK1 (SRSF protein kinase 1)
- CTNNB1 (catenin beta 1)
- DNMT1 (DNA methyltransferase 1)
- ADH1C (alcohol dehydrogenase 1C (class I), gamma polypeptide)
- CDH1 (cadherin 1)
- TUG1 (taurine up-regulated 1)
- CDKN2A (cyclin dependent kinase inhibitor 2A)
- SHMT2 (serine hydroxymethyltransferase 2)
- BMI1 (BMI1 proto-oncogene, polycomb ring finger)
- CRP (C-reactive protein)
- PTGS2 (prostaglandin-endoperoxide synthase 2)
- COX5A (cytochrome c oxidase subunit 5A)
- GPR39 (G protein-coupled receptor 39)
- GSTT1 (glutathione S-transferase theta 1)
- ATF3 (activating transcription factor 3)
- VIM (vimentin)
- CAPS (calcyphosine)
- RICTOR (RPTOR independent companion of MTOR complex 2)
- PAH (phenylalanine hydroxylase)
- CPOX (coproporphyrinogen oxidase)
- TMPRSS11A (transmembrane serine protease 11A)
- HDAC6 (histone deacetylase 6)
- TP53 (tumor protein p53)
- GOLPH3 (golgi phosphoprotein 3)
- PIK3CA (phosphatidylinositol-4,5-bisphosphate 3-kinase catalytic subunit alpha)
- EZH2 (enhancer of zeste 2 polycomb repressive complex 2 subunit)
- MTHFR (methylenetetrahydrofolate reductase)
- PIK3CG (phosphatidylinositol-4,5-bisphosphate 3-kinase catalytic subunit gamma)
- ZEB1 (zinc finger E-box binding homeobox 1)
- PIK3CD (phosphatidylinositol-4,5-bisphosphate 3-kinase catalytic subunit delta)
- ARHGAP24 (Rho GTPase activating protein 24)
- PLCE1 (phospholipase C epsilon 1)
- HDAC3 (histone deacetylase 3)
- AKR1C2 (aldo-keto reductase family 1 member C2)
- SLCO6A1 (solute carrier organic anion transporter family member 6A1)
- IFITM3 (interferon induced transmembrane protein 3)
- TTR (transthyretin)
- HLA-G (major histocompatibility complex, class I, G)
- PAK5 (p21 (RAC1) activated kinase 5)
- TUBB3 (tubulin beta 3 class III)
- EIF3E (eukaryotic translation initiation factor 3 subunit E)
- FBXW7 (F-box and WD repeat domain containing 7)
- SATB1 (SATB homeobox 1)
- SPP1 (secreted phosphoprotein 1)
- SLC39A6 (solute carrier family 39 member 6)
- MIB1 (MIB E3 ubiquitin protein ligase 1)
- PKM (pyruvate kinase M1/2)
- TWIST1 (twist family bHLH transcription factor 1)

Set: Extrapulmonary Small Cell Carcinoma
Link: https://www.disgenet.org/browser/0/1/0/C4722419
